DNA synthesis involved in DNA repair
Candida albicans SC5314, Gene Ontology annotations

Synthesis of DNA that proceeds from the broken 3' single-strand DNA end and uses the homologous intact duplex as the template.

Identifier: GO:0000731
Parent terms: is a DNA biosynthetic process; part of DNA repair
Child terms with annotated genes: DNA synthesis involved in UV-damage excision repair (3)
Aspect: biological process
Evidence codes: IBA biological aspect of ancestor

Genes annotated directly (3):
- CAALFM_C103260WA (ssDNA-dependent ATPase): involved in, IBA
- CAALFM_C208740WA (uncharacterized protein): involved in, IBA
- POL1 (DNA-directed DNA polymerase alpha catalytic subunit): involved in, IBA

Further genes annotated to more specific terms (3):
HYS2 POL3 POL32
